PMC3203325__F2
Homo sapiens, Harmonizome dataset PFOCR Pathway Figure Associations 2023

XPC: Implications in cancer and oxidative DNA damage (Pathway Figure Optical Character Recognition, )

Study: PMC3203325
Link: https://pfocr.wikipathways.org/figures/PMC3203325__F2.html
Set type: pathway

Genes (8):
- XRCC1 (X-ray repair cross complementing 1)
- LIG3 (DNA ligase 3)
- POLK (DNA polymerase kappa)
- XPC (XPC complex subunit, DNA damage recognition and repair factor)
- POLE (DNA polymerase epsilon, catalytic subunit)
- PCNA (proliferating cell nuclear antigen)
- ERCC1 (ERCC excision repair 1, endonuclease non-catalytic subunit)
- DDB2 (damage specific DNA binding protein 2)
